Organism: Homo sapiens
Source: ChEA3 tissue library, retina
Content: genes co-expressed with the factor in samples of this tissue

Co-expressed genes (300):
ZNF627 ZNF134 ZNF671 ZNF606 ZNF304 SPIN3 ZNF763 ZNF776 RTL5 ZNF337 RP5-981L23.2 DLG3 ZNF550 CASC3 ZNF175 PJA1 ZNF227 ZMAT1 ZNF133 ZIK1 SS18L1 ZNF222 DDX17 RSPH14 ZNF404
RP4-669P10.19 SUGP2 HMGN1 TTC3 ZNF302 VN1R108P ZNF737 ZSWIM3 ZNF417 ZNF112 ZNF711 EPX KIZ ZNF781 RFPL3S ZNF146 MSL1 RBMX PATZ1 ZNF180 ZNF841 YPEL1 RBM39 ZNF181 DPY19L3
RAB28P5 OFD1 ZNF253 GPRASP3 SRSF6 PAXBP1 ZNF491 ZNF586 SRSF5 EIF3L PAFAH1B1 ZNF350 AC006116.22 ZNF461 HTATSF1 CTD-3018O17.5 MAGOH2P NINL ZNF24 ADNP DCAF7 ZNF329 ARK2C TEX14BP NCOA5
PCDH19 MMD ZNF551 GPR173 RRAGB TMEM121B LUC7L3 ZIC3 DNALI1 ZNF260 PHC1 HDAC6 EWSR1 AMZ2P1 ARMCX1 SEZ6L POLR3F TMEM35A ANP32A ZNF558 CH17-258A22.4 ZNF266 LRRC37B GPRASP2 CSRNP2
PIP4K2B ZNF615 DNAAF9 ZCCHC18 MBTD1 IFT27 GDPD2 PCYT1B TRO PAK5 SEPTIN3 CECR2 CES5AP1 ZNF528 C21orf91 FAM219B GTF2IP4 CARD8 NUDT11 ZFP90 ZNF577 BEX4 VEZF1 MTMR3 ZNF45
SON LGI4 WDR82 ZNF559 ZNF160 TCEAL7 SMIM17 CEP95 ZNF420 TRAPPC13P1 ZSCAN26 ARMCX5 MTMR4 OLIG2 ZNF582 MAGEE2 ULK2 CDH20 ZNF32 CBFA2T2 ZNF610 ZFP1 ZFP3 MKS1 CHKB
PRPSAP2 RBM6 ZNF154 NPIPP1 RTL6 MT-CO3 INTS6L ZNF664 AC006449.1 AC006449.2 DNMT3B NXF2B PLP1 SMARCE1 PAN2 ZNF397 ZCCHC12 PCMTD2 DCTN4 EIF4A2 WSB1 CFDP1 NREP RP11-242D8.2 NALF2
BLCAP RPS11 ZNF607 KDM6A RND2 RBM4B INSM1 ZNF443 ZNF821 CRKL CLK1 HSDL1 H1-0 HNRNPA2B1 IPO5P1 CTPS2 GTF2IP1 CYP2D6 ING4 FOXO4 KCTD15 RHBDL3 GOLGA6L9 GSE1 YTHDC1
TCP11X2 TCP10L3 VSTM2B POLDIP3 SNN NOVA2 RPL22 ZNF614 SLC7A3 NCAN ZNF137P FMR1 HNRNPUL2 BNIP3P9 LTN1 ZNF22 DDX5 LYSMD4 CBX1 ZNF334 AC074141.3 SCML2P2 ZNF565 ZNF30 ZNF649
GSTA4 ZNF232 ZNF532 LAMTOR3 MEAF6 LUC7L ZKSCAN2 COIL ZNF512 DCAF8 MUM1 ZFP30 CENPVL1 RP11-141O19.1 ERVK3-1 PARP16 NEXMIF STX16-NPEPL1 CRNKL1 ZNF230 ZNF182 VANGL2 RHOT1 ZNF132 FAM238A
HMGN2P15 CELF6 ELMO2 PLCG1 DRICH1 TSPYL4 RP11-266L9.6 DACH2 ST13 GPCPD1 KDM3A VN1R1 NXF4 DGCR8 USP43 ZNF738 RPAIN NPIPA7 NYNRIN NSG2 CCNG2 MKRN1 TTLL9 PI4KAP2 ATAT1
ZNF616 CGGBP1 OGT ZBTB33 HNRNPA3 SHD TAF9B RALGPS1 ZBED5 SLC25A14 CHRNB4 MIS12 CTD-2542C24.3 EIF4G2 TARDBP RNFT1 HNRNPA1 MTERF2 UBE2E3 TRA2A SLC25A27 ZNF83 CLDND1 PARP6 GABPA

Transcription factor: ZNF211 (zinc finger protein 211)
